Organism: Homo sapiens
Source: Harmonizome dataset Pathway Commons Protein-Protein Interactions
Set type: interacting protein
Association: protein-protein associations from low-throughput or high-throughput protein-protein interaction data
Measurement: association by data aggregation

Genes (875):
ABHD12, ACADVL, ACBD5, ACLY, ACOT8, ACOT9, ACP1, ACSL3, ACSL5, ACTB, ADAP1, ADD1, ADD3, AFG3L2, AGBL1, AGL, AGPS, AHNAK, AIFM1, AIMP1, AIMP2, AIP, AKAP1, AKAP8, AKT1,
ALDH1B1, ALG1, ALYREF, ANXA2, AP1B1, AP2B1, AP3S1, ARCN1, ARF3, ARF4, ARF5, ARF6, ARHGAP1, ARHGAP8, ARL1, ARL8A, ASPH, ATAD3A, ATP1A1, ATP1B3, ATP2A2, ATP5F1A, ATP5F1C, ATP5F1D, ATP5MF,
ATP5MG, ATP5MK, ATP5PB, ATP5PD, ATP5PF, ATP5PO, ATXN10, ATXN2L, AUP1, AURKB, B3GAT3, BAG2, BAX, BCAP31, BCAS2, BSG, BYSL, BZW1, BZW2, C19orf53, C1QBP, C3, CALM1, CANX, CAPRIN1,
CAPZA1, CAPZB, CAVIN1, CAVIN3, CCAR1, CCDC124, CCDC47, CCDC85C, CCDC86, CCT2, CCT3, CCT4, CCT5, CCT6A, CCT7, CCT8, CD9, CDC42, CDC5L, CDH1, CDIPT, CDK1, CDK2AP1, CELF1, CEP55,
CEPT1, CFL1, CHCHD1, CHCHD3, CHCHD6, CHERP, CHLSN, CHMP2A, CHMP4B, CHP1, CHTF18, CIRBP, CKAP4, CKAP5, CLIC1, CLPB, CLPP, CLPX, CLTA, CLTC, CNN2, CNOT9, COL17A1, COLGALT1, COPA,
COPB1, COPB2, COX17, COX4I1, COX5A, COX6C, COXFA4, CPSF1, CPSF2, CPSF6, CPSF7, CPT1A, CPT2, CRYBG1, CSDE1, CSE1L, CSTF1, CSTF3, CTNNB1, CTNND1, CUL3, CYB5B, CYB5R3, CYFIP1, CYTH1,
CYTH2, CYTH3, DAD1, DAP3, DARS1, DAZAP1, DBR1, DDOST, DDRGK1, DDX1, DDX17, DDX18, DDX21, DDX23, DDX27, DDX3X, DDX3Y, DDX47, DDX5, DDX50, DDX54, DDX56, DDX6, DHCR7, DHRS7,
DHRS7B, DHX15, DHX16, DHX9, DIAPH1, DIS3, DKC1, DNAJA1, DNAJA2, DNAJA4, DNAJC11, DNAJC7, DNM2, DPM1, DPY30, DRG1, DSTN, DTYMK, DUSP23, DYNC1H1, DYNC1I2, DYNC1LI2, ECPAS, EEF1A1, EEF1A1P5,
EEF1A2, EEF1B2, EEF1D, EEF1G, EEF2, EFTUD2, EHD1, EHD4, EHHADH, EIF2B1, EIF2B2, EIF2B3, EIF2B4, EIF2B5, EIF2S1, EIF2S3, EIF3A, EIF3B, EIF3C, EIF3D, EIF3E, EIF3F, EIF3G, EIF3H, EIF3I,
EIF3K, EIF3L, EIF3M, EIF4A1, EIF4B, EIF4G1, EIF4H, EIPR1, ELAVL1, ELOB, ELOC, EMD, EMG1, EPB41L2, EPCAM, EPHX1, EPRS1, ERAP1, ERLIN2, ESF1, ESYT1, ESYT2, ETHE1, EWSR1, EXOSC4,
EXOSC5, EXOSC6, FAM120A, FAM162A, FAM186B, FANCD2, FANCI, FAR1, FAR2, FASN, FASTKD2, FBL, FDFT1, FGFBP1, FKBP8, FLNC, FMR1, FNTA, FUBP1, FUBP3, FUS, FXR1, G3BP1, G3BP2, G6PD,
GAPDH, GCN1, GEMIN5, GID8, GIGYF1, GNB3, GNL3, GNPAT, GOLGA2, GRWD1, GTF2I, GTF3C1, GTF3C3, GTF3C5, GTPBP10, GYS1, H1-1, H1-10, H1-2, H1-3, H1-5, H4C6, HACD3, HADHA, HADHB,
HDLBP, HLA-A, HLA-B, HLA-H, HM13, HNRNPA0, HNRNPA1, HNRNPA2B1, HNRNPA3, HNRNPAB, HNRNPC, HNRNPD, HNRNPDL, HNRNPF, HNRNPH1, HNRNPK, HNRNPL, HNRNPM, HNRNPR, HNRNPU, HNRNPUL2, HPSE, HSD17B12, HSD17B4, HSDL2,
HSP90AA1, HSP90AB1, HSPA1B, HSPA1L, HSPA5, HSPA6, HSPA8, HSPA9, HSPBP1, IARS1, IFI16, IGF2BP2, IGF2BP3, ILF2, ILF3, IMMT, IMP3, IMPDH2, IQGAP1, IRAK1, IRF3, IRS4, ITGA6, ITGB1, ITGB4,
ITPRIP, KARS1, KCTD12, KCTD9, KHDRBS1, KHSRP, KIF5B, KPNA2, KPNB1, KRAS, KRI1, KRTCAP2, LAD1, LAMP1, LARP1, LARP4, LARS1, LBR, LDHA, LETM1, LGALS3, LGALS4, LIG3, LLGL2, LMAN1,
LMAN2, LRPPRC, LRRC59, LYPLAL1, M6PR, MAD1L1, MAD2L1, MAIP1, MAP1S, MAP4, MAPK1, MARCKSL1, MARK2, MARS1, MATR3, MCM3, MCM4, MCM5, ME2, MED1, MGME1, MICU1, MLF2, MLLT11, MMS19,
MOGS, MRM1, MRPL11, MRPL12, MRPL48, MRPL9, MRPS14, MRPS16, MRPS18B, MRPS18C, MRPS2, MRPS23, MRPS27, MRPS28, MRPS31, MRPS34, MRPS35, MRPS7, MRPS9, MTA2, MTDH, MTFMT, MTREX, MX1, MYBBP1A,
MYH14, MYH9, MYL6, MYL6B, MYO18A, MYO1E, NAA15, NACA, NAP1L1, NAT10, NCAPD3, NDUFA13, NDUFA5, NDUFA8, NDUFAF3, NDUFAF4, NDUFS3, NDUFS7, NELFB, NELFE, NIPSNAP1, NIPSNAP2, NME4, NOA1, NOC3L,
NOLC1, NOMO3, NONO, NOP14, NOP16, NOP53, NOP56, NOP9, NPM1, NRF1, NSDHL, NSF, NSUN2, NTPCR, NUCLEOLIN, NUDT21, NUDT4, NUP205, NUSAP1, OSBPL8, PABPC1, PABPN1, PARP1, PCBP1, PCBP2,
PCNA, PCYOX1, PDS5A, PDZD8, PES1, PFKL, PFKP, PGAM1, PGAM2, PGRMC1, PGRMC2, PHB1, PHB2, PHF5A, PHGDH, PHLDB1, PIGS, PITPNB, PKM, PKN2, PKP3, PLEC, PLEK2, PLK1, PLLP,
PLOD3, PLRG1, PLS1, PNKD, PNPLA6, POLD1, POLDIP2, POLDIP3, POLR1A, POLR1C, POLR1G, POLR2A, POLR2B, POLR2C, POLR2D, POLR2E, POLR2H, POLR2I, POLR3C, POP1, POTEE, PPIG, PPP1CA, PPP1R10, PPP2CB,
PPP2R1A, PPP2R1B, PPP2R5C, PPP6C, PRKDC, PRMT1, PRPF19, PRPF3, PRPF31, PRPF4, PRPF6, PRPF8, PRRC2C, PSMD2, PSMD6, PSPC1, PTBP1, PTBP3, PTCD3, PTGES2, PTPN9, PTRH2, PUS1, PYCR3, QARS,
RAB10, RAB11A, RAB14, RAB1B, RAB21, RAB5C, RAB6A, RAB7A, RABL6, RAC2, RAD23A, RALA, RALB, RAN, RANBP1, RANBP9, RARS1, RARS2, RASSF1, RBBP4, RBM14, RBM17, RBM19, RBM26, RBM27,
RBM3, RBM39, RBM42, RBMX, RCN2, RECQL, REPS1, RFC4, RFT1, RHEB, RPL10, RPL12, RPL13, RPL15, RPL17, RPL18, RPL19, RPL21, RPL22, RPL23, RPL23A, RPL24, RPL26, RPL26L1, RPL27,
RPL27A, RPL29, RPL3, RPL31, RPL32, RPL35, RPL36, RPL36A, RPL36AL, RPL38, RPL4, RPL5, RPL6, RPL7, RPL7A, RPL8, RPLP1, RPLP2, RPN1, RPN2, RPS10, RPS11, RPS12, RPS13, RPS14,
RPS15, RPS15A, RPS17, RPS18, RPS2, RPS23, RPS24, RPS25, RPS26, RPS27, RPS28, RPS29, RPS3, RPS3A, RPS4X, RPS6, RPS7, RPS8, RPS9, RPSA, RRAS, RRP12, RRS1, RSL1D1, RTCA,
RTCB, RTRAF, RUVBL1, RUVBL2, S100A10, SACM1L, SAR1A, SARNP, SART1, SCAMP3, SCCPDH, SCO2, SCP2, SDF4, SDHA, SEC22B, SEC61A1, SEC61B, SEPTIN11, SEPTIN2, SEPTIN7, SEPTIN9, SERBP1, SF3B1, SF3B2,
SF3B3, SF3B4, SF3B5, SFPQ, SFXN1, SGPL1, SH3GLB1, SH3GLB2, SHMT2, SKP1, SLC16A1, SLC1A3, SLC1A5, SLC25A1, SLC25A10, SLC25A11, SLC25A12, SLC25A13, SLC25A18, SLC25A24, SLC25A3, SLC25A4, SLC25A5, SLC25A6, SLC37A4,
SLC3A2, SLIRP, SLTM, SMARCC1, SMC4, SNAPIN, SND1, SNRNP200, SNRNP70, SNRPA1, SNRPB2, SNRPC, SNRPD1, SNRPD2, SNRPD3, SNRPE, SNRPF, SNU13, SNX5, SOX15, SPATS2L, SPTAN1, SPTBN1, SPTLC1, SQOR,
SRP14, SRP54, SRP72, SRP9, SRPK1, SRPRA, SRPRB, SRSF1, SRSF2, SRSF3, SRSF4, SRSF6, SRSF7, SSBP1, SSR1, SSR3, SSR4, SSRP1, ST13, STARD10, STAT2, STAT3, STIP1, STK3, STK4,
STOML2, STRAP, STUB1, STXBP5, SUB1, SV2A, SYNCRIP, SYNE1, SYNGR1, SYNJ2BP, TAF15, TAGLN2, TARDBP, TARS2, TBC1D4, TCOF1, TCP1, TDRD5, TECR, TFAM, TFB2M, TFG, TFRC, THBS1, THRAP3,
TIAL1, TIMM10, TIMM23, TIMM50, TJP1, TLN1, TM9SF2, TMED10, TMED2, TMEM205, TMEM214, TMEM33, TMOD2, TMOD3, TMPO, TMX1, TNPO2, TNPO3, TNS2, TOMM22, TOMM70, TOP1, TOX4, TP53, TPD52,
TPD52L2, TPM3, TRAF6, TRIM28, TRIM29, TRMT112, TRMT6, TRMT61A, TSGA10, TSLIG3B, TSPAN8, TSR1, TTC1, TTC39B, TUBA1A, TUBA1C, TUBA4A, TUBB, TUBB2A, TUBB3, TUBB4A, TUBB4B, TUBB6, TXN, U2AF1,
U2AF2, U2SURP, UBA52, UBC, UBE2C, UBE2N, UCK2, UFL1, UQCRC1, UQCRC2, USP10, USP39, USP7, UTP14A, UTP3, VAMP3, VAPA, VAPB, VAT1, VDAC1, VDAC2, VIM, VPS51, VPS52, VPS53,
VSNL1, VTA1, WRNIP1, XPO1, XPO5, XPO7, XPOT, XRCC5, XRCC6, XRN2, YBX1, YWHAB, YWHAE, YWHAZ, ZC3H11A, ZC3H15, ZC3H4, ZC3HAV1, ZCCHC3, ZCCHC8, ZFP91, ZFR, ZMPSTE24, ZNG1F, ZNRD2

Set: TMEM109
transmembrane protein 109.  (NCBI Entrez Gene Database, 79073)
Link: http://www.ncbi.nlm.nih.gov/gene/79073
